Gene list: Clemastine
Species: Homo sapiens
Database: Harmonizome dataset CTD Gene-Chemical Interactions
Description: 2-[(2R)-1-Methylpyrrolidin-2-yl]ethanol in which the hydrogen of the hydroxy group is substituted by a 1-(4-chlorophenyl)-1-phenylethyl group (R configuration). An antihistamine with antimuscarinic and moderate sedative properties, it is used as its fumarate salt for the symptomatic relief of allergic conditions such as rhinitis, urticaria, conjunctivitis and in pruritic (severe itching) skin conditions. (Chemical Entities of Biological Interest Ontology, CHEBI_3738)
Link: http://ctdbase.org/detail.go?type=chem&acc=D002974
Set type: chemical
Association: gene-chemical associations by manual literature curation
Measurement: association by literature curation

Genes (1):
- HRH1 (histamine receptor H1)
